proteasome regulatory particle, lid subcomplex
Aspergillus nidulans FGSC A4, Gene Ontology annotations

The subcomplex of the proteasome regulatory particle that forms the peripheral lid, which is added on top of the base subcomplex.

Identifier: GO:0008541
Parent terms: is a protein-containing complex; part of proteasome regulatory particle
Aspect: cellular component
Evidence codes: IBA biological aspect of ancestor; IEA electronic annotation

Genes annotated directly (3):
- ANIA_03716 (proteasome regulatory particle lid subunit RPN9): part of, IBA
- ANIA_01245 (proteasome regulatory particle lid subunit SEM1): part of, IEA
- ANIA_01167 (uncharacterized protein): part of, IBA

Genes annotated directly: part of, IBA; IEA (7):
- rpn8 (proteasome regulatory particle lid subunit RPN8)
- ANIA_01922 (proteasome regulatory particle lid subunit RPN7)
- ANIA_04775 (proteasome regulatory particle lid subunit RPN5)
- ANIA_10337 (proteasome regulatory particle lid subunit RPN3)
- ANIA_10519 (proteasome regulatory particle lid subunit RPN6)
- rpnL (proteasome regulatory particle lid subunit RPN12)
- ANIA_04492 (proteasome regulatory particle lid subunit RPN11)
